autosomal recessive intellectual developmental disorder 3
Homo sapiens, Alliance of Genome Resources disease annotations

An autosomal recessive intellectual developmental disorder that has material basis in homozygous mutation in the CC2D1A gene on chromosome 19p13.

Identifier: DOID:0081179
Synonyms: CC2D1A-RELATED CONDITION; CC2D1A-RELATED DISORDERS; INTELLECTUAL DISABILITY, AUTOSOMAL RECESSIVE 3; mental retardation, autosomal recessive 3; MRT3
Parent terms: is a autosomal recessive intellectual developmental disorder
Evidence codes: IAGP association of genotype and phenotype

Associated genes (1):
- CC2D1A (coiled-coil and C2 domain containing 1A): implicated, IAGP
